Organism: Homo sapiens
Source: Harmonizome
Statements describing functions of genes distilled from biomedical publications

leukemiaapl: PML, RARA
protein1p70s6: IRS1, MTOR, PIK3CG
dsl: JAG1, NOTCH1, RECK
chainbinding: BRCA1, CLTC
formationdisassociation: MIF4GD, SLBP
ionotrophic: GRIA2, GRIA3
interactionsreview: SKIL, SMURF2
cancereoc: DKK2, MIR335
activityassociated: EPHX1, PON1, VEGFA
infectiondriven: CXCL5, PPARA, PPARD, PPARG, PTGES, RXRA
transcriptionfactorspecific: ANKRD12, TADA3
ivr: CUL3, KEAP1, NFE2L2
replicationrelated: AICDA, NUGGC
proteininsensitive: DHX58, IFIH1
lineagedepleted: ETV6, JAK2
pathwayselective: AGTR1, ARRB1, CASR
proteinhemoglobin: APOA1, APOL1, HPR
membraneboundcytoplasmic: CD99, MAPK1, MAPK3
shockwave: BMP2, HIF1A, TGFB1, VEGFA
weightlossresponsive: GPD1, GRB14, MSTN
macrophageinduced: ATP8A1, BCL2, BCL2L1, PTGS2, TNF, WNT5A
deathsignalling: NTF3, SORT1
signalingcompetent: EGFR, MET
proteina2: NKX2-1, PAPPA2, SFTPA2
genesslc12a3: KCNJ1, SLC12A1, SLC12A3
sclerosisfrontotemporal: C9orf72, TARDBP
factor1like: IL1B, NLRP10, NLRP2, NLRP7
transcriptions: BTK, FOS, ING2, NFE2L2, SIN3A
lungcell: MIF, NFE2L2
ofalzheimer: APP, LRP1

Collection: GeneRIF Biological Term Annotations
